Organism: Homo sapiens
Source: ChEA3 tissue library, cervix
Content: genes co-expressed with the factor in samples of this tissue

Co-expressed genes (300):
RFC3, USP1, RAD51AP1, LIN9, DTL, NEK7, ECT2, PLK4, MCM4, UTP18, ITGB3BP, NDC1, RAD54B, ZWILCH, CCNE2, CENPH, RP11-463D19.2, TTK, KIF20B, FAM199X, ZC3H11B, ATAD2, RRAS2, AGFG1, KIF11,
DIAPH3, WDR43, MYBL1, PPAT, KIF21A, DUT, HAUS6, DEPDC1, E2F7, ASPH, RP4-714D9.4, SERBP1, PDS5A, PRKAA1, TNFRSF12A, RANBP1, TRUB1, DMRTA1, HNRNPK, MPP7, PROB1, TSSK5P, POLE2, SMIM13, CDK1,
FZD6, COQ2, CCDC188, NUF2, WWP1, RNF145, ANKRD13C, SPATA24, FBXO45, CDC6, DIMT1, FBXO28, LEMD3, MATCAP2, ANLN, CENPQ, ELMO3, TMPO, SMC2, AGPS, CICP3, INTS7, EPB41L4B, AGPAT5, BOP1,
TRMT11, RTTN, KIF14, CIP2A, ATL2, RP5-862P8.2, RMND5A, EXO1, TUSC1, GPD2, FOXJ3, DDIAS, CTB-60B18.10, EIF4G2, NCAPH2, CATSPERQ, TK1, NCAPG, NOL11, F12, RDX, JPH1, PWP2, CDK2, NCAPG2,
MTFR1, NUP153, RPS29P22, SHCBP1, GREP1, NUP50, MCU, PMS2P4, RP11-471M2.4, CDT1, WDHD1, KIF23, RAD21, TOP2A, CXADR, KIF26A, DNA2, SLC2A4RG, UHMK1, INTS13, MELK, LRFN4, SMPD2, TEDC2, DVL1,
SSC4D, CSE1L, PLOD2, TBL3, RP11-381E24.4, AC003989.3, PAWR, SMC3, C10orf88, UBE2G1, SCX, NTN3, CHTF18, SACK1H, LRRC40, OR4F3, CDC45, FIGNL1, FAM53A, TOPBP1, DEK, RAC3, LMF2, RPS6KA4, BUB1B,
SLC25A10, HLTF, TELO2, FSCN2, CDC25A, NUP58, ZC3HAV1L, SLC75A1, MZT1, ZMYND19, DDX20, BPNT2, PRRG1, ASXL2, UBA2, SLC16A3, PDK3, NUDT21, DSCC1, POT1, SLBP, FANCI, CEP55, MSH6, TSR1,
TAS1R3, SMC4, CENPM, LHB, PKMYT1, SLC34A3, MIIP, MND1, SLC16A1, PUM2, SACK1B, SAPCD2, RPL4P6, PTK2, SLC52A2, KNL1, PROSER2, RASSF7, GAGE2A, CCDC78, MCIDAS, CENPK, JAG2, LRRC1, MBNL2,
DOLPP1, GLMN, PHB2, XPO4, NT5C, FAM120A, HOOK1, GNAI1, IFRD2, RP11-20I23.3, NUP205, CDC7, TAF2, DCLRE1A, LTN1, IPMK, STK26, LENG9, ORC1, UCHL5, CAST, BRIP1, ZFP91, DUTP1, TIGD5,
UBE3C, OSBPL3, MTDH, FPGS, NAGS, GPR137, DUS1L, DHFR, PLCXD2, SPHK1, ANTKMT, MBLAC2, UNG, GSK3B, TAS2R64P, SLC26A1, ZZZ3, TNK1, RP11-501C14.7, PAQR4, PPP6R3, CANX, RPS6KA1, DSN1, RP13-766D20.1,
ARPP19, ALKBH2, TIMM9P2, OBSCN-AS1, G3BP1, IPO11, LRRC58, CENPU, MTF2, SLC33A2, STRN, RPL31P59, SLC25A32, UGT8, CTNNAL1, RHOT1, SSX2IP, LIFR, LIN54, DNASE1L2, AMDHD2, PPP2R5A, C19orf33, RPUSD1, SHARPIN,
ATF1, AC087350.1, SBF1, CAMSAP2, POLD1, GPSM2, MCM7, GMNN, PPP1CC, GYPA, DHDH, ELP1, ADCK5, RAB34, PKN2, CCDC61, CPLANE2, GRIN3B, TOM1L1, MET, DCAF15, FAF1, TSEN15P2, WWC2, OTUD6B

Transcription factor: ZNF367 (zinc finger protein 367)
